Organism: Homo sapiens
Source: miEAA, NPInter mature

microRNAs (13):
hsa-miR-149-3p, hsa-miR-219a-5p, hsa-miR-28-3p, hsa-miR-3064-3p, hsa-miR-3139, hsa-miR-326, hsa-miR-330-3p, hsa-miR-370-3p, hsa-miR-4782-5p, hsa-miR-6504-3p, hsa-miR-6893-3p, hsa-miR-708-3p, hsa-miR-744-3p

microRNA set: RP11-363E6.3
